Organism: Homo sapiens
Source: Human Reference Atlas ASCT+B tables
Organ: allen brain
References: Siletti, Kimberly et al. 2022. "Transcriptomic diversity of cell types across the adult human brain." bioRxiv. https://doi.org/10.1101/2022.10.12.511898; https://doi.org/10.1101/2022.10.12.511898

Gene markers (3):
- AIF1 (allograft inflammatory factor 1)
- CX3CR1 (C-X3-C motif chemokine receptor 1)
- LINC02712 (long independently transcribed non-coding RNA 2712)

Cell type: Mgl_9, allen brain
Located in: brain
